# b-lymphoblast cell line

Organism: Homo sapiens
Source: Harmonizome dataset TISSUES Text-mining Tissue Protein Expression Evidence Scores
Set type: tissue
Association: protein-tissue associations from automated text-mining of biomedical literature
Measurement: association by text-mining

Genes (44):
IMPA2, TRPC3, CEBPG, GRHL1, ADA, TNFAIP8, DGAT2L6, NSL1, AMPD3, BORA, DCK, TRPC1, IMPA1, UMPS, PNP, SEMA4D, HLA-C, ENTPD2, DNMT1, FKBP5, GPR162, HLA-DQA1, FKBP4, USF1, ABCB4,
AMBP, CD2, FCER2, CNTN5, CEBPD, ADK, MICA, MECP2, TRPC6, TP53, HLA-A, SP1, AKAP17A, HPRT1, IFNA2, HLA-G, STAT6, MTHFR, IL5
